Gene list: diisobutyl phthalate
Species: Homo sapiens
Database: Harmonizome dataset CTD Gene-Chemical Interactions
Description: A phthalate ester that is the diester obtained by the formal condensation of the carboxy groups of phthalic acid with two molecules of isobutanol. (Chemical Entities of Biological Interest Ontology, CHEBI_79053)
Link: http://ctdbase.org/detail.go?type=chem&acc=C025605
Set type: chemical
Association: gene-chemical associations by manual literature curation
Measurement: association by literature curation

Genes (7):
AR, CYP11A1, ESR1, NR1I2, NR1I3, PPARG, STAR
